GO term: L-arginine transmembrane transporter activity
Species: Candida albicans SC5314
Database: Gene Ontology annotations
Description: Enables the transfer of L-arginine from one side of a membrane to the other.
Identifier: GO:0061459
Synonyms: arginine transmembrane transporter activity; L-arginine transporter activity
Parent terms: is a basic amino acid transmembrane transporter activity; is a L-amino acid transmembrane transporter activity
Aspect: molecular function
Evidence codes: IBA biological aspect of ancestor; IDA direct assay; IEA electronic annotation; NAS non-traceable author statement

Genes annotated directly (6):
- CAALFM_C604110WA (aspartate/glutamate transporter): enables, IEA; IBA
- GAP1 (Gap1p): enables, IEA
- CAN1 (Can1p): enables, IDA PMID:9180275; IDA PMID:8299168; NAS PMID:9559542
- GAP2 (amino acid permease): enables, IEA
- AVT7 (Avt7p): enables, IBA
- AVT4 (Avt4p): enables, IEA
